Relations of Homo sapiens VPS11 in MSigDB transcription factor motif sets, through Pathway Commons

VPS11 has its expression controlled by ELK1; ETV4; GATA4; SREBF1.